Organism: Homo sapiens
Source: Harmonizome dataset GO Biological Process Annotations 2025
Set type: biological process
Association: gene-biological process associations from curated gene annotations
Measurement: association by literature curation

Genes (20):
- CTSS (cathepsin S)
- GPR4 (G protein-coupled receptor 4)
- SLC9A1 (solute carrier family 9 member A1)
- PKD1L3 (polycystin 1 like 3, transient receptor potential channel interacting)
- RAB11FIP5 (RAB11 family interacting protein 5)
- SCNN1D (sodium channel epithelial 1 subunit delta)
- KCNK4 (potassium two pore domain channel subfamily K member 4)
- KCNK3 (potassium two pore domain channel subfamily K member 3)
- GPR65 (G protein-coupled receptor 65)
- LGMN (legumain)
- SCNN1A (sodium channel epithelial 1 subunit alpha)
- CHORDC1 (cysteine and histidine rich domain containing 1)
- RAB43 (RAB43, member RAS oncogene family)
- GPR31 (G protein-coupled receptor 31)
- TRPV1 (transient receptor potential cation channel subfamily V member 1)
- KCNK9 (potassium two pore domain channel subfamily K member 9)
- PKD2L1 (polycystin 2 like 1, transient receptor potential cation channel)
- GPR151 (G protein-coupled receptor 151)
- SCNN1B (sodium channel epithelial 1 subunit beta)
- SCNN1G (sodium channel epithelial 1 subunit gamma)

Set: response to acidic pH
Any process that results in a change in state or activity of a cell or an organism (in terms of movement, secretion, enzyme production, gene expression, etc.) as a result of a pH stimulus with pH < 7. pH is a measure of the acidity or basicity of an aqueous solution. (Gene Ontology, GO_0010447)
Link: http://amigo.geneontology.org/amigo/term/GO:0010447
